IDARUBICIN
Homo sapiens, DSigDB

Evidence: approved drug, ChEMBL activity

Targets (19):
- MAPT (microtubule associated protein tau): Potency 3548.1 nM
- POLI (DNA polymerase iota): Potency 7943.3 nM
- MTOR (mechanistic target of rapamycin kinase): Potency 2328.1 nM; Potency 414.0 nM
- POLB (DNA polymerase beta): Potency 14125.4 nM
- DRD1 (dopamine receptor D1): Potency 2909.1 nM; Potency 11220.2 nM
- BLM (BLM RecQ like helicase): Potency 12589.3 nM
- THRB (thyroid hormone receptor beta): Potency 44668.4 nM
- USP1 (ubiquitin specific peptidase 1): Potency 50118.7 nM; Potency 39810.7 nM
- HTT (huntingtin): Potency 631.0 nM
- MPHOSPH8 (M-phase phosphoprotein 8): Potency 28183.8 nM
- RECQL (RecQ like helicase): Potency 11220.2 nM; Potency 35481.3 nM; Potency 28183.8 nM
- EHMT2 (euchromatic histone lysine methyltransferase 2): Potency 12589.3 nM; Potency 13371.4 nM
- APEX1 (apurinic/apyrimidinic endodeoxyribonuclease 1): Potency 14125.4 nM; Potency 15848.9 nM; Potency 19952.6 nM
- ATXN2 (ataxin 2): Potency 19952.6 nM
- KCNH2 (potassium voltage-gated channel subfamily H member 2): Potency 10000.0 nM
- ATAD5 (ATPase family AAA domain containing 5): Potency 580.2 nM; Potency 5802.4 nM
- CBX1 (chromobox 1): Potency 39810.7 nM
- POLK (DNA polymerase kappa): Potency 26679.5 nM; Potency 7943.3 nM
- POLH (DNA polymerase eta): Potency 14125.4 nM
